Organism: Macaca mulatta
Source: Gene Ontology annotations
Aspect: biological process
Evidence codes: IBA biological aspect of ancestor; IEA electronic annotation

Genes annotated directly (3):
- SH3YL1 (SH3 and SYLF domain containing 1): involved in, IBA
- RCC2 (regulator of chromosome condensation 2): involved in, IEA
- CORO1C (coronin 1C): involved in, IEA

Further genes annotated to more specific terms (17):
ARHGAP24 EPS8L1 HRAS EPS8L3 PLEKHM1 KANK1 DEF8 EVL A0A5F8AKZ2 STAP1 OMA1 EPS8L2 NDEL1 EPS8 COBL PFN1 CARMIL2

GO term: regulation of ruffle assembly
Any process that modulates the frequency, rate or extent of ruffle assembly.
Identifier: GO:1900027
Synonyms: regulation of membrane ruffle formation; regulation of membrane ruffling
Parent terms: is a regulation of plasma membrane bounded cell projection assembly
Regulates: regulates ruffle assembly
Child terms with annotated genes: negative regulation of ruffle assembly (5); positive regulation of ruffle assembly (12)
